microRNA set: tetrahydrofolyl-poly(glutamate) polymer binding (GO:1904493)
Species: Mus musculus
Database: miEAA, GO Annotations indirect mature

microRNAs (4):
mmu-miR-344d-3p, mmu-miR-344e-3p, mmu-miR-410-3p, mmu-miR-511-3p
